Gene set: PMC5731705-pone.0189664.s004.xlsx-DN Vs control-GO 1901681
Species: Homo sapiens
Database: Enrichr library Rummagene signatures
Study: PMC5731705
Set type: gene sets mined from supplementary tables of open-access papers
Resource: https://rummagene.com/

Labelled down (30):
- NRP2 (neuropilin 2)
- GPNMB (glycoprotein nmb)
- CXCL5 (C-X-C motif chemokine ligand 5)
- MGST1 (microsomal glutathione S-transferase 1)
- PTGES (prostaglandin E synthase)
- CXCL6 (C-X-C motif chemokine ligand 6)
- THBS4 (thrombospondin 4)
- RSPO3 (R-spondin 3)
- ADAMTS5 (ADAM metallopeptidase with thrombospondin type 1 motif 5)
- SEMA5A (semaphorin 5A)
- PCOLCE2 (procollagen C-endopeptidase enhancer 2)
- SFRP1 (secreted frizzled related protein 1)
- CCN4 (cellular communication network factor 4)
- CCL2 (C-C motif chemokine ligand 2)
- CBS (cystathionine beta-synthase)
- TNXA (tenascin XA (pseudogene))
- FMOD (fibromodulin)
- ABI3BP (ABI family member 3 binding protein)
- AGRN (agrin)
- SLIT3 (slit guidance ligand 3)
- TNXB (tenascin XB)
- MDK (midkine)
- PTN (pleiotrophin)
- CRISPLD2 (cysteine rich secretory protein LCCL domain containing 2)
- CLEC3B (C-type lectin domain family 3 member B)
- COMP (cartilage oligomeric matrix protein)
- COL5A3 (collagen type V alpha 3 chain)
- CCN2 (cellular communication network factor 2)
- CCL7 (C-C motif chemokine ligand 7)
- FST (follistatin)
